Organism: Homo sapiens
Source: Enrichr library ARCHS4 TFs Coexp
Set type: genes whose expression correlates most with the named gene across public RNA-seq samples
Resource: http://amp.pharm.mssm.edu/archs4

Genes (299):
IDO1 ARHGAP30 RELB IGF2R SMCHD1 TLR8 P2RY10 GSDMD OAS3 CYBC1 TRIM14 PPP6R1 IRF2 TGOLN2 IFI16 IFIT5 ITK APBB1IP HAPLN3 SAMD9L MX2 KIAA0040 IRF9 LYN CYBB
NCF1 ERAP1 NCKAP1L IL10RA CYTH1 SAMD9 FGL2 LAPTM5 STK4 GRK2 HLA-E TNFSF10 CD274 APOL6 EML3 CCL8 NFKBIE TRIM22 CYTIP NCF2 DUSP5 HERC5 PPP1R16B IFI44 MSL3
UBE2Z TRAF1 BATF2 CSK SEMA4D SMCR8 ZBTB7B TNIP1 NR3C1 ADAR APOL1 HCLS1 PIK3AP1 VASP TYMP IFI6 RUNX3 MAPKAPK2 PTPRC SNX20 HLA-B JAK3 UBA7 WIPF1 GIMAP5
NFKB2 LAMP3 CMPK2 UBD WARS1 TRIM25 EPSTI1 TLR7 DDX60L DHX58 CMTR1 CXCL9 SECTM1 GBP5 FNBP1 MBD2 IFIT3 PLSCR1 IRF1 GPR15 ZNFX1 RFTN1 THEMIS2 CYLD MYO1G
RIGI RNF213 NLRC5 GBP4 STAT6 ADPRH PARP4 PPP1R18 GBP1 IKZF2 DOCK10 LPIN2 TRAPPC10 RAB35 CD48 STX11 WDR1 CTSS OAS1 TYK2 RAPGEF1 TNFRSF14 RPS6KA1 TLN1 HLA-DQB1
SAMHD1 ZDHHC5 PTPN6 IRF4 CD80 STAT2 SP140 TLR1 EDEM1 IFIT1 SMAP2 ITGAL ISG20 MYO9B BIRC3 EIF2AK2 MBNL1 XAF1 USP18 CORO1A IRF7 DIAPH1 TRAV23DV6 ATP11B BCL2
MLLT6 ARAP2 JAK1 DOCK8 TRAF3 ZBTB32 UNC93B1 KLF13 ANXA11 SEPTIN9 ATP10A HLA-DPA1 TRIM21 LCP1 IL15RA ACTR3 ITGA4 EHBP1L1 CARD11 CD40 CXCL10 HLA-C RSAD2 KHNYN SEMA7A
SZRD1 OASL CLEC2D MYD88 SLFN5 GRINA BTN3A1 GVINP1 ISY1-RAB43 JAK2 MYH9 ADCY7 HERC6 PARP12 EHD4 OGFR GBP3 PARP10 IFIH1 CCR5 DTX3L SBNO2 GBP2 FAS JADE2
MCL1 LAP3 GIMAP6 NUB1 IGHG1 LRP10 TICAM1 MKNK2 LY75 PTPRJ RAP1A CD53 TRAFD1 IFIT2 PI4K2B NOD2 APOL3 MGAT1 IKZF3 SP100 HELZ2 XXBAC-BPG246D15.9 TDRD7 N4BP1 UHMK1
KDM2A GIMAP8 NFKB1 SP110 RASSF5 IL21R TNFRSF8 TBC1D2B BTLA PSD4 DOCK2 ACTR2 LPXN MVP IKZF1 CXCL11 MPEG1 GRB2 SASH3 SQOR SH3BP1 CSF2RB ANKRD33B TRIP12 CCR1
RASAL3 IL4I1 LCP2 RNF19B HLA-DRB1 SHFL ARAP1 APOBEC3A GMIP SOCS1 RIPK1 PML TEP1 XRN1 DDX60 BTN3A3 PRKCD PARP14 B2M IFI44L ANXA6 MSN TAP2 SEC24C UBE2L6
MX1 ETS1 IRF5 SUN2 LY6E LNPEP LGALS9 TAP1 GNAI2 BST2 PARP9 CISH IFI35 PSMB8 AKNA HLA-A APH1A RAB43 TRANK1 CCR7 SETX IQGAP1 PIK3CD PTK2B

Set: STAT1 human tf ARCHS4 coexpression
